cataract 17 multiple types
Xenopus tropicalis, Alliance of Genome Resources disease annotations

A cataract that has material basis in heterozygous or homozygous mutation in the beta-B1 crystallin gene (CRYBB1) on chromosome 22q12.

Identifier: DOID:0110270
Synonyms: CATARACT 17; CATARACT 17, MULTIPLE TYPES, WITH OR WITHOUT MICROCORNEA; Cataract, Congenital Nuclear, Autosomal Recessive 3; CATCN3; CRYBB1-RELATED DISORDER; CTRCT17
Parent terms: is a autosomal dominant disease; is a autosomal recessive disease; is a cataract; is a Hereditary Eye Diseases
Evidence codes: IEA electronic annotation

Associated genes (1):
- crybb1 (crystallin beta B1): implicated via orthology, IEA based on CRYBB1 (Hsa)
